SP2 (Sp2 transcription factor)
Homo sapiens, ChEA3 tissue library, liver

Content: genes co-expressed with the factor in samples of this tissue

Co-expressed genes (300):
WBP2, GPSM3, MEPCE, GNAZ, FERMT3, TREML3P, CYP2F2P, SEPTIN5, MARCHF2, SNN, GP1BA, ALOX12, NT5M, CPNE5, GP9, BPIFB3, TRBV5-4, ARPC1B, MPIG6B, LY6G6F, GP1BB, KCNA3, CMTM5, PTCRA, NRGN,
PF4, PTPN18, TNNC2, LIMS1, ARMC3, CDKN2D, P2RX1, TREML1, TRBV7-2, MINDY1, GRAP2, SELP, SCGB1C2, TUBB1, PYCR2, RGS6, TRBV7-5, RGS10, RP11-142C4.5, E2F6P4, ADIPOR1, SNCA, CCL5, RP3-370M22.8, GP6,
GNG8, PF4V1, ITGA2B, TMEM40, TLR5, ATL1, CLK3P2, FYB1, F13A1, MAX, INKA1, MPL, GPR55, BEND2, FAM30C, PTP4A2P2, HBQ1, BANK1, CATSPER1, DNM3, ACCSL, UBL4A, TUBA8, PLEKHA8P1, EPS15L1,
PCP2, GUCY1B1, ENKUR, FAM81B, RP11-1180F24.1, ACRBP, VN1R110P, SCGB1C1, SKAP2, LGALS12, SPX, SMIM5, CYP2F1, P2RY12, PPBPP2, AC007906.1, ZNF365, PDE6H, PIP4P2, PADI4, RTN2, PIP4K2A, AP000705.8, SLFN14, DAPP1,
CARD19, ELOVL7, TRPC2, DDX11L1, MCEMP1, SCN1B, JSRP1, TLK1, PPBP, KIF2A, EFHC2, MED12L, SLC18A2, CXCR2P1, PCDHGA10, AKAP19, RGS18, DDX11L9, NEXN, R3HDM4, TM6SF1, PRTFDC1, SH3BGRL, NT5C3AP1, RPL23AP37,
TRBV7-4, RRM2P3, RAB37, CAVIN2, ZNF185, DAMA-236L13.19, RP11-179A10.2, ESAM, PRUNE1, AGBL5, GNG11, DEDD, TRAPPC3L, GLYATL1P2, TRPC6, DYTN, PRR29, LY6G6D, HNRNPA1P40, THEM5, RARRES2P4, ZNF438, MIR1199, CTD-3214H19.16, STON2,
RP11-550F7.1, CD226, RSPH14, LY6G5C, MFSD1, NT5C3A, OR2B6, CMTM1, RP11-628J14.1, RUFY1, RP11-578F21.9, WHAMMP2, CETN4P, AL356053.1, NAT8B, RNF212B, LOXHD1, DDX11L2, TRBV7-3, SLC6A4, GP5, RP11-142C4.4, UBXN11, MAP3K7CL, ANKRD55,
ABTB1, STX11, RPA1, C12orf76, MLH3, FRMD3, FKBP1C, HACD4, RP11-420K14.3, PTGS1, GLYATL2, DGKG, CCDC175, LMOD3, SPNS3, TMC1, TP53TG3D, CFAP161, PRKAR2B, SCFD2, NPRL3, GLYATL1P1, RAP2B, NDUFAF4P3, TMEM91,
SLA2, WIPF2, SVIP, SAXO6, PXT1, RD3L, METTL21EP, DDX11L10, SH3BGRL2, AC097711.1, GAS2L1, CABP5, OST4, HTATSF1P2, TPT1P4, TRBV28, MTURN, ASS1P1, OR2B2, DDX11L16, DDX11L8, OR2L13, KIF28P, ITGB3, RP11-578C11.2,
MARCKSL1P2, H1-6, PRKAR1B, AF146191.1, LANCL3, DRC7, ARHGAP18, TRIM58, CCT6A2P, MORC1, CMTM2, LDLRAP1, AC112198.1, CMIP, YIF1B, CHRNA2, AC093616.4, AP003068.18, ZNF271P, WFDC3, PVALB, SLC8A3, PLAAT1, ZGLP1, AKIRIN2,
CNST, NCKIPSD, TP53TG3C, KLHL6, MCTP1, GFI1B, GGTA1P, LSMEM1, H2AC6, FAM30B, CD40LG, TBPL1, TMEM140, TBXAS1, PARVB, TMEM39B, FTH1P20, TUBA4A, FAM110A, UIMC1, TRAPPC1, ROPN1L, EIF2AK1, MMD, PHACTR1,
GNGT1, CPNE4, VCL, RAB31, IL25, GSTA6P, XIRP2, CTSA, C6orf62, CARD16, MFSD2B, CAPN11, SMOX, SEC14L5, LY6G6E, PSTPIP2, RSU1, RP1-34B20.4, WIPF1, CD37, C2orf68, STMP1, AQP10, ZNF385D, PTGES3L
